Disease: Degenerative Intervertebral Discs
Species: Homo sapiens
Database: DisGeNET, all sources
UMLS: C2717759
Class: Anatomical Abnormality

Score 0.3 or more (2):
TGFB1 SPARC

Score below 0.1, mostly text-mined (21):
IL1B ANPEP BMP7 EMP1 GABPA GRB10 ICAM1 MCAM NFE2L2 NOS1 PON1 CCL3 CCL5 SOX9 TNF AKAP1 GDF5 POSTN SULF1 CHPF HOTAIR
